Organism: Canis lupus familiaris
Source: Gene Ontology annotations
Aspect: molecular function
Evidence codes: IBA biological aspect of ancestor; IEA electronic annotation

Genes annotated directly (4):
- SLC13A5 (solute carrier family 13 member 5): enables, IBA; IEA
- SLC13A2 (solute carrier family 13 member 2): enables, IEA
- SLC13A3 (solute carrier family 13 member 3): enables, IEA
- SFXN5 (sideroflexin 5): enables, IEA

Further genes annotated to more specific terms (1):
- SLC25A1 (solute carrier family 25 member 1)

GO term: citrate transmembrane transporter activity
Enables the transfer of citrate, 2-hydroxy-1,2,3-propanetricarboxylate, from one side of a membrane to the other.
Identifier: GO:0015137
Parent terms: is a tricarboxylic acid transmembrane transporter activity
Child terms with annotated genes: citrate secondary active transmembrane transporter activity (1)
